Organism: Danio rerio
Source: Gene Ontology annotations
Aspect: biological process
Evidence codes: IBA biological aspect of ancestor; IDA direct assay

Genes annotated directly (3):
- cyp2k22 (cytochrome P450, family 2, subfamily K, polypeptide 22): acts upstream of or within, IDA PMID:26308493
- slco1f4 (solute carrier organic anion transporter family, member 1F4): acts upstream of or within, IDA PMID:26308493
- thraa: acts upstream of or within, IDA PMID:17418841

Genes annotated directly: involved in, IBA (4):
- timp4.3 (TIMP metallopeptidase inhibitor 4, tandem duplicate 3)
- nos1 (nitric oxide synthase 1 (neuronal))
- timp4.2 (TIMP metallopeptidase inhibitor 4, tandem duplicate 2)
- porb (P450 (cytochrome) oxidoreductase b)

Further genes annotated to more specific terms (163):
abhd2a, abhd2b, adgrl3.1, adipor1a, agrp, agtr1a, agtr1b, agtrap, akt3b, amy2al1, apc, asic2, asic4b, asip1, avpr2aa, avpr2ab, avpr2b.1, bcar3, bcl3, c2cd5, c9, cckar, cdx4, cnn2, cpeb1b,
crhr1, crhr2, ctbp1l, cyp11a1.2, cyp19a1b, cyp26a1, dennd4c, esr1, esr2a, esr2b, esrra, esrrb, esrrga, esrrgb, fam20cl, foxd3, gcgra, ghsra, ghsrb, gimap, glp2r, gnrhr1, gnrhr3, gnrhr4, golm1,
gper1, gpr173, gpr22a, gpr22b, grb10b, gsk3ba, gsk3bb, hamp, hdlbpa, hnf4g, hpxa, hsp90ab1, igf1rb, insig1, insra, irs1, irs2a, irs2b, irs4a, irs4b, jak1, jak3, jund, keap1a, keap1b,
lepr, lgr6, lman1, lpin1b, lpin2, mc2r, meak7, med1, med1l, mlnr, ncoa1, ncoa2, ncoa3, npffr2a, nptna, nr1d1, nr1d4a, nr1i2, nr4a3, nr5a2, nupr1b, ostn, otop1, oxtra, oxtrb,
paqr7a, paqr7b, pik3r1, pik3r3a, pik3r3b, pitx2, pkmb, pknox1.2, pparaa, pparda, prkci, ptf1a, ptger2b, ptger4b, qrfprb, rab13, raraa, rarab, rarga, rargb, rwdd1, rxfp2b, rxfp2l, rxraa, rxrab,
rxrba, rxrbb, rxrga, rxrgb, si:ch211-284e13.4, si:ch73-335l21.1, slc2a12, slc2a1b, slc2a3a, slc31a1, slc39a14, smtlb, sox21a, spata18, src, ssr1, sstr1a, sstr1b, sstr2a, sstr2b, sstr3a, sstr3b, sstr5, stat1b, stat2,
stat3, stat4, stxbp4, tbc1d1, tbc1d4, thrab, thrb, trarg1a, trh, tyk2, vtg1, vtg3, zgc:175135

GO term: response to hormone
Any process that results in a change in state or activity of a cell or an organism (in terms of movement, secretion, enzyme production, gene expression, etc.) as a result of a hormone stimulus.
Identifier: GO:0009725
Synonyms: response to hormone stimulus
Parent terms: is a response to endogenous stimulus; is a response to chemical
Child terms with annotated genes: cellular response to hormone stimulus (142); response to prostaglandin (4); response to peptide hormone (57); response to estrogen (17); response to leptin (2); response to steroid hormone (39); response to thyroid hormone (3)
